Organism: Homo sapiens
Source: Human Phenotype Ontology gene annotations

Genes with this phenotype in their diseases (4):
- MCCC1 (methylcrotonyl-CoA carboxylase subunit 1): 3-methylcrotonyl-CoA carboxylase 1 deficiency (OMIM:210200)
- MCCC2 (methylcrotonyl-CoA carboxylase subunit 2): 3-methylcrotonyl-CoA carboxylase 2 deficiency (OMIM:210210)
- NAGS (N-acetylglutamate synthase): Hyperammonemia due to N-acetylglutamate synthase deficiency (ORPHA:927, occasional)
- SLC25A13 (solute carrier family 25 member 13): Citrullinemia type II (ORPHA:247585, very frequent)

Phenotype: Acute hyperammonemia
An increased concentration of ammonia in the blood with sudden onset.
Identifier: HP:0008281
Synonyms: Hyperammonemia, acute
Parent terms: is a Hyperammonemia
